Factor: ZBTB33 (zinc finger and BTB domain containing 33) (part 1 of 6)
Species: Homo sapiens
Database: GTRD 20.06
Method: at least one ChIP-seq meta-cluster of the factor in the promoter, -1000 to +100 bp from the transcription start site

Bound genes (16558):
TOR1AIP1, FNIP1, MRTFA, RNU6-376P, H3C9P, ERCC5, ENSG00000225770, MFHAS1, ARID3A, ADCY6, DBF4, ENSG00000203321, LINC01270, AC084018.2, DDB2, REPIN1, RNA5SP353, KARS1P2, MYOCOS, CCDC28A, PLD3, SLITRK1, SLC25A51P4, NUP210, PPP5C,
CD28, SEC24D, AC010271.2, VPS36, CHKB, KPNB1-DT, RN7SL200P, LRRC37A6P, MTNAP1, VPS37B, FKBP10, SNORD10, MYBL1, DHX35, ENSG00000204055, PBX4, GSPT2, SHLD1, FNBP4, GZF1, TTC23L-AS1, ENSG00000231544, SLC29A3, GOT1, ACOT9,
LTV1, MGME1, BCAM, MED7, ENSG00000224043, CAPS2, ENSG00000248884, TCERG1, LIAT1, MYH10, ALDH16A1, SCAF11, DHFR2, AC112484.1, GALNT10, SBDSP1, TRABD, AGO2, C19orf12, SLC25A18, ENSG00000269514, RCN1, COXFA4L3, MAN1A1, SQLE-DT,
LOC100132659, MIR5692C2, COPG1, ZSCAN32, AC145207.7, EDEM2, CD274, RNU2-37P, TSNAX-DISC1, PGBD2, ENSG00000253227, SPAG17, AC005606.2, ROBO3, NOC4L, KHDC1-AS1, RPL4P4, MIR4492, DEPDC7, RAD1, E2F6, EPM2A, SPIN2B, NAT2, LSP1,
TMEM238, ABCA5, NOLC1, LINC00642, ENSG00000228350, TUBA3D, ZNF501, LRRC37A, HBG2, RNF38, TNPO2, ZBED11, MIR5091, MAPK3, BLOC1S3, SLC26A10P, PRKCI, EML3, LRRFIP2, ARHGAP9, AC005523.1, ILKAP, MKRN3, SYS1-DBNDD2, ENSG00000184414,
ENDOD1, ABRAXAS1, SNCAIP-AS3, EOLA2-DT, SERINC4, ASAP1, ST6GALNAC4, TNFSF12, GNE, ENSG00000214772, APOC3, UQCR11, ENSG00000226747, ENSG00000271526, GNAT2, ZNF142, GABARAP, PLA2G4B, RBFA, LAS1L, KIF13B, HMGN4, ENSG00000225392, HACD1, HCCS-DT,
INTS11, EPG5, MIR2276, LDLRAP1, LYSMD3, DNAJC18, ZRANB3, SLC27A1, TMEM164, MFSD8, SIAH2, LOC124902108, LOC101927661, KPNB1, STAG3, ZNF804B, TMPPE, SNAPC5, NCR3, ENSG00000225098, ENSG00000272657, MLLT1, LOC100419318, NFKBIA, SLC43A2,
CFAP144, TBL1XR1, ENSG00000259943, MEIOC, H3C7, ENSG00000245904, ZNF433-AS1, SYT11, SCLT1, LEMD1, SREBF1, AC104123.1, MMADHC, SIRAL1, ERLIN2, CIAPIN1, SHQ1, ENSG00000230043, SLC35F3, FCHSD1, CEP78, TSC22D2, NCSTN, AMER1, BCL3,
PTPN7, POLB, CAPN10, RUSC1, LINC02891, TRIB1, VPS26A, TBPL1, POLE4, DTD1, ZNF576, DLG4, CLDN7, EPHX1, ENSG00000230284, ENSG00000241318, KHSRP, AC006116.9, DLX1, PARP1P1, GAB1, H2AC13, ATP23, FRRS1, VCPIP1,
DENND1C, TFAP2E-AS1, RPL10P12, CCNDBP1, ENSG00000260493, KRTCAP3, GLUD1P2, HDHD5, NTAN1, ATF6B, ZFP28-DT, MAU2, YAE1-DT, DENND6A-DT, ZNF561-AS1, MTCL2, ISOC2, INPP5K, ENSG00000283155, LINC01816, CCN2, SSR1, HROB, CHPF, RTF1,
TBCD, ITGB8, ENSG00000217261, ENSG00000283133, ENSG00000231703, ENSG00000224014, MBLAC1, FAIM, FBXO32, ENSG00000200084, AC010198.1, CBLL1-AS1, PYCARD-AS1, TMEM65, ENSG00000236936, APC, LONRF3, ID1, PTPN22, ENSG00000223725, FLYWCH1, AC024575.1, YPEL5, CALHM1, RNU6-1,
IFT70A, POLR1F, EED, ENSG00000224565, SRRM3, FASTKD1, SAP18P3, CAPN10-DT, ZSCAN4, CGNL1, EEF2K, RPL15, AC114271.1, PLXND1, CARF, RANBP10, RSL1D1, AC022098.2, SPIN1, ZNF140, HIST2H2BB, MRPS11, RFX5, RHOB, ITIH1,
PDLIM4, TRERF1, SERPINH1, IMP3, ENSG00000258728, AIMP1, AL121845.4, AHSG, CSMD1, SOX8, FNTB, SLC49A3, CSF2RA, AC009041.4, UXS1, AC087752.3, UBE2Q2P1, ENSG00000279495, PABPC1L, ENSG00000258531, ENSG00000279259, ENSG00000276302, ZBED5, APAF1, ENSG00000215447,
APBB2, SSBP3, ENSG00000226253, ENSG00000259275, DDX5, AC004895.1, RCOR3, PPP3CA-DT, SLC25A16, HSD17B1-AS1, ADCK5, USF1P1, AC074044.1, SNU13, SFXN3, PASK, PCOLCE-AS1, PLTP, NPDC1, ENSG00000255883, TCHP, DGLUCY, PTCD2, ENSG00000140650, FBXW5,
TRAF6, KLRC2, AL445307.1, SMG1P3, DPY19L3, ATP5MF, ECE1, ENKUR, ENSG00000262810, P2RX1, TZMP1, FLJ33534, MYCBP, ERN1, SNAP23, MIR5009, RAD51-AS1, ENSG00000255439, ENSG00000280571, BNIP1, SELENOH, ZFHX4-AS1, SLC8A3, OTUD7B, LINC01191,
BAZ1B, ENSG00000229207, GINS4, ENSG00000271853, CAMK2D, EZR, FTCD-AS1, IFT56, ZNF692-DT, KLHL28, ITGA10, FAABTP, ASB9, NDST3, NUDT16, EYA2, ENSG00000224916, UBE2J1, ENSG00000250869, DNAJA2-DT, LOC124900282, SGCE, CELA1, AP1M1, ENSG00000214900,
GPR160, GCC2, ENSG00000262302, USP51, L3MBTL1, NFE2L1-DT, ARHGEF1, NPEPPSP1, KRT8, MAPT, SIPA1L1, LOC105370921, EID2B, SLC22A17, DDR2, PIGN, B3GALT1-AS1, GPD1, ENSG00000176912, SFXN5, MIR3143, TLE1, SLC25A39, SUV39H2, ADISSP,
LOC105371734, FAM234A, FGF14-AS2, RPS2P29, TTC4, ARMC8, LPO, ENSG00000251322, COA1, NECAP1, FASTK, RELB, ANTKMT, DAP3, TPRA1, NDUFB3, H3C4, FLAD1, ENO3, SH3GLB1, HAUS4, MYO9A, ENSG00000258813, ENSG00000253320, WDFY1,
AC005540.1, FRG1, SDR39U1, CCNE2, UPF1, RRAGD, ASXL1, ALKBH3-AS1, BATF2, TBILA, VRK1, ERVMER34-1, TRAPPC2B, MAG, HPDL, ENSG00000203709, ZFYVE1, PGM3, BCL6B, ASIC3, TTC1, ENSG00000235701, DCTN4, KANSL1-AS1, S100A11,
DRAP1, HDAC1, TXNRD1-AS1, AC006538.3, EGFL7, POGLUT3, OCIAD2, S100A2, C3P1, NCAPH2, C10orf95-AS1, RNU7-143P, NCOA7, TP73, SLC35G6, INKA1, ECT2L, TM9SF1, PRR12, EIF2AK4, ZNF773, RETREG3, GRK6, MRPL40, AL031123.2,
HEY2, ENSG00000247199, RNU6-882P, RGL1, ENSG00000235042, IER5, AC025048.1, TGIF1, HNRNPH2, RGN, ARK2C, AL136984.1, SMARCC2, SEC24A, AFG3L2, CORO7-PAM16, ENSG00000186301, ZNF670, ENSG00000255585, RLIM, GGN, FGD2, NIP7, DEPDC1B, IDH1,
BCL9L, ENSG00000279014, ENSG00000260093, POU4F1, XPNPEP3, RPL17P2, LINC02002, CLVS1, RNU6-1099P, RMI2, FAM227B, NF1, TEAD2, MAP2K2, ENSG00000225808, RNA5SP209, ENSG00000255444, ALKAL1, MTCO3P12, TXNDC9, ENSG00000231113, NES, LOC100420981, SRCAP, AL137798.1,
KAT2B, AL713866.1, RHOXF1P1, RSPH14, NUP35, PFKFB2, NARS1, NPHP3-AS1, TFDP1, C7orf25, C6orf141, ALDH7A1, STK36, GK, AP000721.2, CDIPT, SHISA8, CR2, RALGAPA1, NDUFS1, ANKRD44, ASNSD1, ENSG00000261485, FER1L6-AS2, UBR2,
ENSG00000268107, ENSG00000254842, ENSG00000225511, SEPTIN7-DT, AMBRA1, SPN, ENSG00000228327, WDR75, ITPK1, ZSCAN18, KIF16B, AC021739.2, CDC37, MIR340, AC008567.2, ENSG00000235058, ENSG00000260219, UCHL5, TPD52L2, UTP25, PRPF40A, ZFHX3-AS1, TM4SF5, G6PC3, MPI,
FHIP2B, SNX14, ZDHHC24, ZNF784, TEX9, INSR, NEK9, TSPAN31, CASP2, ZNF667-AS1, LRIT3, MTTP, TMEM223, USP30, ARMC9, MIR3678, AC007881.3, ZNF573, CHRM4, MAPDA, CRIP1, CMTM3, EPDR1, COMT, KCNT2,
GIHCG, C11orf24, TPM1, LOC101929141, SEMA3B, YAF2, BMX, ENSG00000064489, SLC30A7, STAG3L3, SPTSSA, ZNF511-PRAP1, RALGAPB, LINC00364, TOR1AIP2, SCARNA16, INO80B, FDPS, CYB5R1, NAPG, ENSG00000262147, VPS29, DMXL1, ANKIB1, DENND2B,
SPATS2L, VIPR1, RARA, ANKRD42-DT, STK4-DT, RPRD1A, MIR3944, ENSG00000272762, ENSG00000259409, ATP5MC1, ENSG00000236834, AP001469.3, COX10-DT, ENSG00000279161, LINC02476, ENSG00000267518, VPS35L, MISO1, AC087239.1, LOC124900193, FADS1, VASH2, MZT2A, GCNT3, MIR6076,
ENSG00000152926, AC021188.1, UGT3A1, AVPR1A, CCDC150, ADAT3, CHID1, LINC03034, KRT7, FBXO11, SPPL3, IFNGR1, MCMDC2, ENSG00000115239, ENSG00000280319, UCK1, ENSG00000279017, RABEPK, CEP126, PEDS1-UBE2V1, ANKRD6, MOB3A, HUNK, CERS2, RUBCN,
ENSG00000224100, DPAGT1, PSMD11, YBX2, ENSG00000228366, PRKRA, RNF32-DT, ENSG00000267335, ERAS, TMEFF2, RPS26P9, AC074286.1, DNASE1L3, MGMT, GRASLND, GFOD2, AC092140.1, PKD1, CSNK1G2, ZNF652-AS1, WIZ, AC112721.2, SPCS1, TMEM183BP, RWDD3,
PCYT2, AL158071.5, JUN, DYNLT4, ENSG00000230813, EML5, SLC4A1AP, MSC-AS1, RGS6, SLC5A3, LIMS1, PTPRCAP, MBD6, AC090617.1, PARP9, AC015795.1, POP7, DIAPH3, ENSG00000228348, ENSG00000259910, ENSG00000264070, MRPL34, SEPSECS, IRF9, CALB1,
MBOAT7, TMOD2, LINC01623, ENSG00000283196, CUL2, PRKCSH, ADAP2, RPUSD1, CCNL2, SPHK1, GABRE, ENSG00000238287, C1orf53, LETMD1, ENSG00000267110, ENSG00000233858, YWHAB, SKP1, WDR27, SEMA6A, APOA1, ACD, ZNF181, LOC124900237, NUCB1-AS1,
PIGC, FPGS, CHN2, RPS9, SBF2-AS1, ENSG00000267001, DPH3, ENSG00000226819, RDH14, TM9SF2, MBP, ACKR2, ACTB, ASB1, JDP2, SLC25A5-AS1, AP000892.1, TNFRSF4, ASF1B, CELSR3, HLA-DPA1, ENSG00000227706, CDKN2D, ENSG00000283580, RNU7-12P,
ARMC6, RNU6-650P, ARSB, ENSG00000227087, LIMA1, STK26, ENSG00000267191, NAGA, CATSPERE, CHKB-CPT1B, ENSG00000280161, SYCP2, ZBTB34, DNTTIP2, ENSG00000237977, ENSG00000255144, ENSG00000254692, ANKRD52, ENSG00000274915, AC124276.1, DDX24, TOMM34, IL21R, ENSG00000272172, ZNF273,
SLC25A4, CTSC, DRC10, AL596087.3, TIPE1, COQ10B, ENSG00000227540, ZC3H10, TSC22D4, BEND3, CTBS, SLC27A3, ENSG00000235944, AC097358.2, NUP210P1, SPTBN5, AC073263.1, ENSG00000258404, POLE2, MAPK15, TRMT13, ENSG00000202360, SPDYA, BCKDK, TEX12,
MIR3913-2, SPATA22, TRIM69, TBC1D22B, FAM194C, STX3, TBC1D17, ENSG00000273674, PATJ, ZNF345, ENSG00000214826, NEK6, BBIP1, ENSG00000235606, PIGQ, ENSG00000267036, FAM153CP, FAM161B, RN7SL480P, DHX36, TLN1, CWC22, ITGA3, APLP2, H2BC4,
ENSG00000258741, COMMD7, CRIP3, ARHGDIA, CCDC86P2, PPIL1, PIGO, CBX5, ACTRT3, DCAF1, GUCD1, PTPRN, HAGLR, ENSG00000237276, ENSG00000236677, ENSG00000277460, AC134772.1, RUBCNL, ATXN7L1, MTMR8, ATP11A, PIGS, LY6D, NKRF, ANKRD35,
ENSG00000277119, ENSG00000271150, ENSG00000277755, SERBP1, PNPO, MRFAP1L1, EXOC8, CCNA2, LOC107984195, TP53RK, TTC12-DT, RAET1K, STRADB, DMGDH, ADAM10, ENSG00000255234, AC000035.1, OSBPL9, NSUN7, ENSG00000259577, AFG3L1P, WT1-AS, LOC124905119, RPL36, ENSG00000260213,
PINLYP, ZNF107, PIP5K1B, PRKACB, BIN2, TBC1D19, CLDN16, ENSG00000224172, AL161729.2, PPP2R5D, ELOVL6, CCNB3, KCNQ5, TMEM138, H2AC9P, CYC1, LINC03065, STK31, FAM99A, MTAP, DDX11L17, ENSG00000246877, ELMOD2, POMGNT1, GOLT1A,
BAIAP2-DT, RPL27AP6, SKI, PTPN23, U2SURP-AS1, AGBL3, SLU7, ENSG00000270982, CLCF1, TOR2A, ENSG00000196741, ETNPPL, NOTCH1, GATA3, WFIKKN2, TMEM68, HLA-F-AS1, RNF166, TECPR2, ENSG00000184220, FASN, INO80B-WBP1, LOC101927702, AC006116.5, TMEM41A,
KIN, TANK, DUSP6, UBE2S, ZNF534, CIAO1, RNVU1-27, PDE6B, ENSG00000275833, ALG2, ENSG00000270620, ENSG00000246263, ENSG00000251680, GLT8D2, VMO1, AC016737.2, KCNAB2, EAF1, BMS1, AC008764.6, ZNF567, AL627230.1, DDX41, SNORD95, ZNF280B,
MAGEH1, PLAA, TRPC1, DCLRE1B, AMDHD2, AC099509.2, GTF2B, ARL4A, PCSK1, AP3S2, ENSG00000258077, ANKRD16, ZSCAN20, RANGRF, SON, ENSG00000187534, PCDHAC1, PENK, HDAC5, RNF14, SERAC1, RPP21, ENSG00000170919, RN7SL494P, TBCCD1,
CCDC142, NHLRC2, PDF, MISP3, FBXL8, FXYD2, AC104564.2, ATP5MF-PTCD1, SLF1, AC087222.1, ADAR, ENSG00000227834, ENSG00000233038, LCORL, ENSG00000255992, ENSG00000233695, SLC29A1, PSD3, AC105275.2, ADAM22, KRTAP5-8, MED15, AC145207.1, COMMD5, AL161640.1,
CRELD1, ENSG00000260526, EIF4A1, CIMAP3, AL357500.1, TBC1D10C, FMO9P, LRP1B, RCAN1, SYNGAP1, ENSG00000260927, CASC2, MTMR9LP, NOL11, COG3, AADAT, ENSG00000224656, AC135178.4, TMEM161B, ZNF790-AS1, DYNLT1, FSD1L, AC067750.1, CBFA2T2, ZNF121,
IRGQ, NDUFB2-AS1, NR3C1, UBAC1, AC091153.2, RBM3, MIGA2, IQGAP1, DDX55, AC004918.4, SERPINB8, RXYLT1, AC078802.1, BCAS2, AC114810.1, SLC35E1, PPP2R5C, SEPTIN5, YKT6, HOXD10, MKRN2, SETD5, GFI1B, UXT, AC005632.5,
SNORD45C, BRF2, LRRC37A5P, DNAJB13, ENSG00000278991, C1orf35, DDC, GAL3ST1, RELL1, PSMD7, MIR8064, ENSG00000244490, AC133552.5, CMAHP, CARD10, PTDSS2, GNGT2, MORF4L1, NIFK-AS1, DUS4L, CFAP251, RPL22L1, MYO1E, C2orf42, CEP192,
ZFP57, ENSG00000279957, TIPRL, FN3KRP, TEX41, ENSG00000281010, FBXO28, ENSG00000217950, ENSG00000258445, ENSG00000273269, POLL, TNS2, GBF1, IL12RB1, THRAP3P1, C1QBP, ENSG00000093100, MRPS28, ENSG00000228616, LOC100131465, AQP9, RPS18P14, NEK2-DT, PHF8, MDGA1,
RPL21P96, NOSTRIN, EXOC3L4, SPRED1, COMMD4, PMF1, MRPL49, PRSS23, PNN, VIM-AS1, PFKM, USP6NL, DERL2, JAKMIP1, MIR181A2HG, DDX59, IRF2-DT, GMCL1, ARHGAP36, TSGA10, SLC25A11, LINC02371, CCM2, AL133279.3, MT-TL2,
NID1, ENSG00000265342, APOBEC3G, THRA, ZKSCAN2-DT, SLC37A1, NKAPD1, GARS1, ACIN1, Z93241.1, FMNL2, SCARB1, NET1, ENSG00000269243, PISD, DYNC1LI2, GDF5, USP27X-DT, MT-TS2, ASAH1, AL161669.3, BACE1, ENSG00000228265, RPS6, ENSG00000269153,
MIR3649, ENSG00000246095, LIMK1, LINC01637, PEX12, LINC02410, LRPAP1, CMPK1, HLA-F, FBXW9, C1orf220, HEG1, RHOBTB2-AS1, KLHDC4, C6orf58, FBXO46, LINC01766, ENSG00000230183, ENSG00000265982, VPS37A, CAMK4, MAPK8, IFITM3, RBM5, TET3,
CPSF4, LINC01093, EMILIN1, TTLL10-AS1, KDM5A, AC016405.2, RRN3, AC092068.1, ACOXL, TIMM10B, ALDH3B1, ENSG00000230899, WNK1, ZNF738, ENSG00000227468, ENSG00000250910, CFAP70, IFNL4, SLC16A3, ENSG00000273291, ZNF230-DT, AL137802.1, AP001363.1, AC139530.1, ENSG00000227014,
TSLIG3B, TBC1D5, MVP, MUC12, TMED7-TICAM2, ENSG00000243479, LRRC46, ENSG00000235361, RPL18AP16, ETFA, GDF7, IL10RA, HSF2BP, ENSG00000231240, CCNL1, LOC100422526, ENSG00000248275, CREB3L4, ZEB2, SDF2, PSAP, VTRNA1-3, ETFRF1, RNU6-957P, GTF2A2,
ENSG00000196295, DDX3X, ENSG00000241810, TSC22D1, LINC01485, ENSG00000267404, SAXO6, SNORD104, ACBD4, ZFP91, PIH1D1, AL157392.3, ENSG00000204434, AP000692.2, ZNF891, ENSG00000275234, CARM1, RMP24P1, SPG11, CPSF7, PHIP, DYNC2I1, APOL2, MATR3, AC011466.3,
DCLK2, ENSG00000244879, DNAJC9-AS1, PITPNB, CIP2A, SLC12A8, ENSG00000257252, EBF1, C12orf43, UBE2Z, ERO1A, AC016027.1, HGS, NT5C, LOC388282, ENSG00000279605, POLR3G, PRELID3A, AC010336.1, ADCYAP1, TBC1D16, PERP, AMPD3, GEM, TMEM132D-AS1,
INTS10, AL050403.2, XPR1, RPL7AP47, ENSG00000251299, BCL9, ENSG00000224311, C6orf120, PIWIL1, RASA1, ZBP1, SIAE, SEC62, TGS1, IL13RA1, MAP2K4P1, LINC03008, LINC03126, DPP3, ACTR3, ENSG00000256263, DOCK8, AJM1, AP001107.2, CHST11,
YY1AP1, TDRD3, CMPK2, ENSG00000240869, LMBR1, SEPTIN12, TMEM132E-DT, IFT74, GYG1, RPL4P6, RNU6-370P, NEU1, VEZF1, GIPC2, ADNP, NOL10, ENSG00000268364, AC138207.4, ENSG00000248861, PPP1R13L, UHRF2, BTF3L4, ACADVL, POLK, ENSG00000267385,
FKBP6P1, MRPS6, PPOX, MEG3, ENSG00000233975, METTL25, AL365436.2, RNU7-11P, LRPPRC, ZNF268, ENSG00000272459, PTX4, ARHGAP17, CYREN, PLK2, PPP2R5E, PRPH, SPCS2, CALHM6, PIGU, PHF3, TRMT5, CDC14A, HOXD9, LOC780529,
SNHG32, LINC01451, ENSG00000275915, MYL4, ENSG00000220267, NRAV, RHOT1, MAP3K7CL, C9, ECT2, SNRNP25, RETREG2, MBNL1, EXOC1L, AC012531.1, DNAJB4, CUX1, DDIT3, SERTAD1, CMTM1, ENSG00000259375, CFTR-AS2, HMGCS1, HIST2H2AA4, ENSG00000237398,
SYT10, ZFC3H1, INAVA, ENSG00000255236, POPDC1, AOAH, ENSG00000169093, RNF145, CALM2, NEMP1, AC026691.1, ADGRE5, NUB1, RN7SKP192, MIR6080, CCDC27, CREM, ZNF8, ENSG00000260352, TRAF3IP2, ENSG00000272269, AL160163.1, MIR4263, CCDC42, AP001107.6,
ENSG00000279809, ENSG00000224764, ACSS1, TASOR2, ADCY6-DT, ENSG00000141858, SLFNL1, BRPF3, LINC00870, MIR194-2HG, RGS9, LRRC37A3, GATAD2A, BX323046.1, ENSG00000235655, ENSG00000225813, OTUB1, CHMP1A, ACOX1, PYM1, OTUD1, CGAS, DMAC2, TSN, KLHL6,
ENSG00000257135, SRSF3, SEM1, EGR1, MAB21L4, SLC23A1, STARD3NL, KATNBL1, MRPL50, ZFAND2A-DT, DFFB, PPP4R4, GCNA, MT-TW, H2AC12, ZNF25, ACADSB, ZNF787, TCF7L1-IT1, ARID4B, SYTL2, RNU6-841P, AC126696.1, AC012366.1, CMBL,
AC135782.2, DUSP1, GRHL1, AVPI1, ZSCAN16-AS1, ZZEF1, MDM4, SLC38A5, PARN, ENSG00000260233, ENSG00000267767, ENSG00000259461, ELMO2, BCL6, RNU6-553P, NAPRT, SNHG21, C8G, LAMTOR4, EFNA5, ZNF488, ENSG00000280239, KBTBD4, ENSG00000223620, JRKL,
ENSG00000183022, LRRC20, DPY19L3-DT, ATP1B1, RPS25, RNF149, SLC25A12, FAM193A, STARD9, AARSD1, CCDC15, ATF5, EHBP1, AOPEP, PARP2, ZFP3, TNFSF10, ZNF425, CHMP4A, LTBR, ENSG00000255339, PGP, ST6GAL1, PKHD1L1, ATG12,
ENSG00000279123, ENSG00000256615, MRPL4, FRMD4A, RFX4, TSG101, MYH9-DT, GRIK5, TBCB, MRPL32, ENSG00000215156, TFR2, EOLA2, LOC105374328, RPP38, ENSG00000234026, TRPM8, ENSG00000279861, OGG1, INTS14, TOPBP1, CTF1, SVOPL, KCNE4, ANG,
CLDN14, LIPE, H2AC15, GGCT, IQCB1, HIF3A, VEZT, CDK13, BCDIN3D-AS1, ZNF227, GCNT1, EXOG, ENSG00000279923, CREB3, RAD23B, CHD6, HTR4, BUD13-DT, MIOS, TRMT10A, NCAPG, ENSG00000278217, AC100778.1, GYG2, RNU5A-3P,
COX7C, AC064834.1, MRPL15, RPL7AP82, ST8SIA6, FOXN3, ARNT, RBL2, GAS7, PLSCR3, EFHC1, C20orf204, ZFAND2B, MIR6864, ENSG00000253483, TTC8, GOLGA1, LIN28B, KYNU, KRTCAP2, AC008572.1, KYAT3, FDXR, H3Y1, ZNF326,
TNFRSF10D, ENSG00000278952, GET1, OTUD6B, KCTD9, KDM6A, BORCS8, TLCD2, SLC7A5, RAB11FIP2, CCDC158, GDA, ACADM, GLS, HDAC2, AC010201.1, ENSG00000260992, TROAP, C2orf15, CHLSN, ABCB10, RBM45, H1-4, MIR3923, SLC12A6,
SPAG6, TRGV7, ASTE1, APMAP, ENSG00000231909, KDM3A, RAD51AP1, MAP3K9-DT, MECR, PRPF19, CDC7, ATE1, AC009403.2, GCK, TMEM243, RPTOR, ZHX1, SULT1A2, RNU7-1, FGFR3, LINC01140, RPUSD3, ZNF540, ENSG00000186448, ENOX2,
MNMIP1, MIR641, PDXDC2P-NPIPB14P, TTBK1, ENSG00000230457, ENSG00000259353, AC004449.1, NUDT17, FOXK2, SEC11C, FRG1JP, CASTOR3P, ENSG00000255292, VTA1, ENSG00000282870, KPNA6, LINC02522, LGALS3BP, NLRP12, LOC124900339, AC145285.3, FGF13, ATP5IF1, AC120024.1, MPC2,
E2F3, TP53I11, ANAPC10, ATP5MJ, ENSG00000233073, AC044873.1, PKNOX1, NGFR, KIAA0825, PIMREG, AC108449.1, ENSG00000250222, TXLNG, SDHAP1, ALKBH5, HIRA, ATXN7L3P1, IMMP1L, BPTF, RNU7-188P, AC009961.1, LINC02593, CCDC85C, TMEM54, RNU6-170P,
XDH, BRD4, SLC29A2, DCUN1D5, B3GNT3, EREG, HPS5, LINC02307, ENSG00000283299, RNU4-38P, TCF7, XPO4, ENSG00000255045, SDAD1P1, NPM2, WLS, FUT2, ENSG00000253852, AL591623.1, PRKACA, ANKRD18B, CCT6P1, ADORA2A-AS1, RPRD1B, ITGB5,
CAMLG, PAQR9-AS1, CKAP2L, ENSG00000253669, PDE11A, LY86, TTC14-DT, TOB1-AS1, FLRT3, ENSG00000224467, TMEM91, ZNF235, DDR1, DAD1, RRP7A, ATP4A, PLK4, CTNND1, PRDM8, WDR19, DLX6, TEN1-CDK3, SPIN2A, ENSG00000249465, MTR,
CCHCR1, ENSG00000184068, GATA6-AS1, MED4, AC011466.1, MAPK9, RPS19BP1, AC137630.3, MIR339, CELF4, ANP32B, PODN, TIGAR, ZNF337-AS1, ENSG00000267858, AP000347.2, AKIP1, AL583722.2, FAM168B, HOXB1, ZMYND8, MAP3K6, ISY1-RAB43, BOLA2P3, RNF139-DT,
H2AC20, ZC3H13, RASGRF2, LINC03014, H2BC21, SPIRE2, ATG4D, ENSG00000271949, VRK2, AC139887.4, CTRB1, KDM5B, LOC102724560, TCTN3, LOC105374524, SFI1, CCZ1B, ENSG00000267185, CFB, COPS5P2, ENSG00000237557, ENSG00000272734, NICN1, ENSG00000262481, ATL2,
TENT5A, CYBC1, ENSG00000270269, ENSG00000222438, ENSG00000225082, RPL23AP8, RAVER1, CRLF3, ENSG00000238018, SLC38A6, TPRN, NBEAL2, AC084346.1, ENSG00000232532, LOC100996660, TMEM160, SPRYD4, KPTN, ZNF771, LINC02288, ADD1, WDTC1, AC006483.2, RAP2C-AS1, MORN1,
SORBS2-AS1, C8orf74, NPEPPS, LOC101928565, NRBP1, MADD, ENSG00000269118, TMEM14B, ENSG00000267280, EFNA4-EFNA3, LINC00216, ZFP36L1, ENSG00000249360, NANP, ENSG00000231550, POLR2H, PGM2, IDE, SRP54, LINC00960, PYURF, DEPDC1, JUP, GCNT2, NDUFA2,
LINC02875, RNU6-859P, RPS23P9, LSM5, USPL1, CKLF-CMTM1, ATP5PD, ATP10D, FAF2, AC027601.3, TMEM45A, AGAP1-IT1, KRT89P, APOE, IDH2, ENSG00000267239, ENSG00000258999, CSE1L-DT, ENSG00000261553, CPEB2-DT, PGK1, RNU6-777P, ENSG00000278077, TFCP2, SPAG8,
RN7SL850P, ABHD17B, USO1, MPV17, TCIM, CNTRL, UBE2M, CRLF2, ABCG4, EME2, H1-10, AKAP19, TMEM50B, SERTAD3, ADCK2, DNAL1, ENSG00000273004, RAD51, ENSG00000263917, RMDN1, ENSG00000254223, AL645924.1, AL683813.1, GUK1, PCYOX1L,
ST3GAL5, DNAJC17, RIMBP3B, COL6A2, VWA5B2, HDAC10, PSMD10, TMEM220, SLC25A30, CENPU, AKT3, VSTM2L, CATSPER2, BUB1B, ENSG00000248909, ZNF460-AS1, ST7L, HSPA4, BRCA1, RPA2, AL023803.2, SLC1A3, RNU6-7, AC005342.1, ADAMTS12,
SLC15A4, RELT, COMMD9, ZNF25-DT, AC010976.1, ENSG00000262304, RBM7, ZNF133, TNRC6A, IQSEC1, ACOT8, HPS3, KIF20B, NRARP, MIR4322, STING1, ASNS, ABI2, KCTD20, AC012574.1, ENSG00000179362, TREX2, MTERF4, ENSG00000214881, IL32,
PRR5L, ACTN3, BOP1, RCC2-AS1, NUP58, NBPF1, RPLP0P2, SSR1P2, GPN3, CD9, ZDHHC4, ENSG00000236698, ZNF222, CBFA2T3, ATP6V0A2, OR7E47P, FAM66C, MMP26, TUBB8P1, PPP6C, POM121L9P, ENPP3, LZTS2, KMT2E, ENSG00000186184,
FGFRL1, DCP1B, BTN3A2, DARS1-AS1, NRDC, FYRD1, AC103740.2, AC093503.2, GORAB-AS1, TMEM80, LAMTOR2, AL442071.1, BMPER, UBE2H, DICER1, ENSG00000255136, PLA2G4E-AS1, GCLM, MED30, NOMO1, AC211476.2, AC254633.1, SLIRP, KRABD3, PUSL1,
CNIH4, STARD7, ENSG00000271040, RSBN1L, MT-CO2, CHD4, NEK1, SRRD, DPYSL3, ENSG00000250666, ENSG00000232874, ENSG00000258017, KLF5, GRM2, KLF4P1, MELK, MIR6719, TSPAN14, RAI1, LOC101927657, GABBR2, ZNHIT6, LOC100507053, MIB1, EEFSEC,
WHAMM, AGAP11, ACTR6, LOC107985453, GRPEL2, LGR4, NUP155, SNORD3J, LINC-ROR, EHD1, C12orf57, STAT6, PLAAT3, MRPL3, SPRYD7, LRCH4, ENSG00000236876, HISLA, ATP2C1, SNX16, RNU7-181P, ACTL6A, CDKN1B, HLA-DMB, ENSG00000225205,
ENSG00000213569, SP3, ZNF28, ATP5F1E, ATP5F1D, CNTROB, SIRT5, PGBD4, MEF2D, MED31, JTB, NEURL1, AL035420.3, POLR1E, RNU1-36P, PSMG1, CDC42EP3, GSE1, CPNE7, B4GALT3, CENPS-CORT, RPS6KA4, LMNTD2, WNT1, DSG2,
TRIP4, ATG4A, LRRC28, ABCC3, LTBP4, CRB1, ENSG00000229324, IER2, MKRN1, STARD10, TAT, NXT1, GAR1, NEDD9, AC009093.4, SLC27A2, SEC63, TM2D2, SOX30, TMEM186, SPATA33, TXNL4B, MRPS18C, CCNP, ENSG00000280116,
AP005262.2, TMEM106B, TOLLIP, AC005280.1, C6orf62, RNF2, PPDPFL, ESD, ENSG00000279744, RNF213-AS1, WDR11-DT, FAM8A1, ZNF668, HSPA2-AS1, POM121C, NPRL2, AF129075.2, AAK1, RPGRIP1L, RPL32P3, HOXD11, WDR73, ENSG00000132204, SDC1, AL022322.1,
SLC25A31, AC245884.1, TTLL5, SLC35H1, ATF6-DT, HOXC-AS2, DNASE1, AC010504.1, AC114730.1, ZNF578, AC104564.3, ENSG00000249741, AC133550.3, HNRNPM, ENSG00000239941, LINC01229, RLIG1, SF3B6, ZFR2, MAP9, CNOT3, MMP2, ENSG00000254286, FRAT1, AL133240.1,
ENSG00000272677, ENSG00000258959, MRPL55, AC117473.1, CNNM4, ESPN, TGFB1I1, B2M, RNU6-942P, RPSA, ENSG00000120709, NACAD, ENSG00000233937, BHLHA15, SUSD4, AC099508.1, AC125494.3, TLE6, MAP3K2-DT, ARHGAP29-AS1, AC118344.1, INTS12, MYSM1, AC005332.1, ATP5MK,
UTS2B, RNVU1-21, WDR5B, CCL15, ENSG00000272086, CRIP1P1, ENSG00000278400, ENSG00000259053, ENSG00000227036, EBP, MRI1, PCDH9, ENSG00000259121, CCL3, ENSG00000266302, ZNF780A, ENSG00000263179, TRIOBP, PIK3AP1, NKAIN4, ATP13A3, POLR1C, HSPBAP1, GLIPR2, ANKRD13C,
TMEM117, HDHD3, CDH24, LINC01124, LINC00189, AC021351.1, ENSG00000272693, SELENOT, SUPT5H, PCDHB2, XKR4-AS1, AGBL5, RXRA, RINL, ENSG00000145979, EFEMP1, ENSG00000233396, RNF40, MIR5695, KNL1, THBS3-AS1, VTRNA1-1, ENSG00000279865, RABGAP1L, ENSG00000268903,
HPN, PDXDC1, NNAT, LOC100533852, PSPC1, RAB3D, ENSG00000224614, MATN1, ENSG00000236751, CFAP68, NDUFS6, PARVA, MRPL52, LOC107985532, SUGT1P4-STRA6LP-CCDC180, AL138885.2, TERF1, NPTN, ENSG00000235013, JARID2, TNS1, ZNF510, LINC00471, SRSF10, LINC02898,
AC244453.3, AC008736.2, SRSF5, LINC02870, PLAU, CCKBR, ZFX-AS1, BOC, SORBS1, DNAAF8, S100A6, JMJD4, TCAIM, LOC101927727, POLM, HEATR5A-DT, AL359921.1, USHBP1, FBXO34-AS1, CHI3L2, CRIP2, ZBTB21, ENSG00000234142, ZZZ3, ENSG00000227492,
ULK4, ENSG00000230866, RHOC, ENSG00000246889, NELFE, STN1, ABHD2, RNVU1-3, ERI2, SLC30A1, LRRC14B, TMEM250, SF3B3, CYP4F3, NAF1, APOH, BCLAF1, BUD13, MIR6726, TPGS1, DNAJC10, ENSG00000278948, NCOR2, RNF139, COG2,
MIR1245B, RSF1, RIOK2, EXOC4, ALG10B, UGP2, AL022157.1, COPS2, MIS18BP1, PPP4R1, HDAC7, DOCK11, POLE3, ZNF236-DT, ENSG00000236519, TVP23B, MNS1, RRM1, LOXL3, ENSG00000241640, MIR4530, LYNX1, NOD2, SMOX, ZNF564,
ENSG00000258186, TYW2, WRAP73, ARRDC3, ZNF565, FBN1-DT, RBBP7, TMEM191A, POLR2J, SLCO5A1-AS1, NDUFB8, SF3A2, AC242426.2, ZNF70, ENSG00000283618, ARV1, BBS10, NIF3L1, RPS10-NUDT3, ENSG00000213362, ATXN10, ACBD5, CTDSPL2, LAPTM4B, PTPRE,
TCF12, PIM1, CCNK, VPS9D1, MAPK6-DT, PCSK4, ENSG00000240695, NPHP4, PPCS, EIF5A2, TADA1, HCG27, AC106739.1, ATM, AMIGO2, BRWD1, LACTB2, LOC124902629, MANEAL, AC137936.1, CDKL5, NTN1, PDSS1, ADAD1, ARGLU1,
HYAL2, AC079305.3, STK33, LINC02303, XPOT, LINC01988, WDR90, PHYHIP, EPAS1, ENSG00000233747, SYT17, AC006581.1, SLC9B1, ANK1, NFE2L2, PFN1, GLIS1, ZNF880, RN7SL346P, ERN2, ZNF84-DT, UBE2J2, ENSG00000259164, CATSPERT, TUBD1,
ENSG00000250771, SUGP2, PRTN3, PXYLP1, ENOPH1, OBSCN, ENSG00000258153, SUSD1, TDP2, ZBED6, PITPNC1, ENSG00000232298, MCL1, RAP2CP1, PYROXD1, PTGR2, SCGB3A1, NRL, DLEU2, NHP2, CHURC1, PPP1R1B, ACE, TOR4A, CAMK2B,
LIPT2-AS1, ITPRID2, ADGRF3, GNA13, PURA, HIPK2, ENSG00000275198, PPT1, ENSG00000184012, IMPDH1, OSER1, ARHGAP31-AS1, H2AC6, ENSG00000234076, KANSL3, HSD11B1L, CANX, RNU6-1158P, AC015802.5, LURAP1L, LYPD5, ORC6, IKBKG, ENSG00000264920, SOCS6,
CALY, TFAP2A, CTU1, STX12, ENSG00000228393, SYNPO, TDRKH, NACC1, ACTR2, NPAS2, LINC02193, ZFP36, FUZ, APLF, WDFY4, PDZK1, DENR, BCOR, ENSG00000283602, PYCR3, RGS14, RBM41, RTL10, ERCC2, IFI30,
PSMD4, CLEC2D, SQOR, ABT1, CILK1, LINC01029, MLXIP, RPS2P5, CDKL3, LIMCH1, SLC25A41, INPPL1, POLR2I, TOMM20, SMAD1, ICMT, CNIH3, ZNF639, CHMP2B, LINC01305, AC135050.3, AC010530.1, TM4SF1-AS1, RPUSD2, CKS2,
PTMS, MIR22HG, NLRC5, CRTC1, SPATA2L, NOPCHAP1, DPCD, PPIAP41, LINC00629, NHSL1, RN7SKP11, ENSG00000130703, SEMA6B, ENSG00000258086, ENSG00000283549, RAB8A, RNU6-117P, XRN1, NBR2, AC092327.2, RAB5IF, EMD, AC005837.4, BRAP, TUBGCP3,
LGMN, HDGF, PSMB4, LOC124900217, PELP1-DT, VDAC2, WASHC2A, ENSG00000271991, CA5BP1, KASH5, AJ239318.1, FAM111A, ZNF696, LOC124904890, CYTH1, ARHGAP35, HEIH, ZC3H8, AS3MT, ENSG00000260475, ADGRL1-AS1, METTL15, BAG6, ZNF354C, ANKRD55-AS1,
OXLD1, SCFD1, DDHD2, LINC01589, APIP, ASPHD2, CLCC1, ENSG00000230521, ENSG00000259843, SCMH1, ESRP1, RPS15A, ENSG00000256151, PYGO2, AC090587.2, IL23R, PTPA, NKAIN1, ZFAND3, MLST8, EIF1, ZBTB22, PIWIL3, SLC60A1, STARD5,
ENSG00000250299, SRF, SPESP1, PRR3, DCAF6, NUDCD3, SYNE3-AS1, IGSF22, EFTUD2, MSMO1, LINC00554, ENSG00000269038, YAE1, P2RY8, TXNL1, SORBS3, FOXA2, HNRNPLL, CERS6-AS1, ENSG00000251569, MIR3193, SLC17A7, LRWD1, RAE1, LHX6,
RPL22P19, CCDC77, MAP3K13, LACTB2-AS1, EDARADD, SSU72, PPM1H, LINC00466, ERICH6-AS1, SLC2A11, SEL1L, DDX4, P2RX5, AC100835.1, SMAD5, HSPB9, PRPF6, AC127024.2, PTCH1, KIF12, SMIM10L1, AC078795.1, FAM218A, AC073896.4, ENSG00000277782,
GPSM2, LANCL2, AC018552.2, RBM12B, RANBP6, SLC37A4, LOC124904154, MPHOSPH10, ST3GAL3, RAD54B, MRPL19, ENSG00000221571, TMEM115, ETV2, AGMAT, DDX20, SRRT, ENSG00000272162, NDUFB2, ZNF890P, RBM15B, AL009181.1, NR2F2, PCDH10-DT, AL109945.1,
LMBRD2, PTK7, RPL13P, RN7SL300P, HIKESHI, GATA5, PEG10, SNN, MON2, ENSG00000256837, AC005779.2, AC016747.3, DNAJC7, WT1, LAMTOR5, MIR6768, OGFOD2, PAPSS1, CENATAC, SMPD3, RNA5SP18, NDOR1, FAM32A, PHGDH, IKZF1,
AL353771.1, ERCC4, FNIP2, NELFA, RBM46, MRPL42P6, ENSG00000276884, EYA3, ZNF793-AS1, ARRDC1, PPM1L, ACY3, FGFBP2, COL4A2, CRAMP1, THPO, PDCD4, SERTAD2, MT-TD, OXR1, TMEM106A, GRSF1, RPL37A-DT, AFM, MROCKI,
ENSG00000234232, JSRP1, ENSG00000257341, TSNAXIP1, SCN1B, COX4I2, TTC7A, SNORD55, SMS, SERPINF1, LARP1B, BFAR, TPCN2, SIGLEC6, COX6B2, SLC35A2, TRMT10C, AC245052.1, RAB21, SAXO1, BX255925.1, CRADD-AS1, LINC01336, FNBP1, NRG1
